Relations of Saccharomyces cerevisiae CPS1 in curated interaction databases, through Pathway Commons

CPS1 interacts with MID1 (BioGRID) [PMID 27935186]; SSA1 (IntAct) [PMID 23217712].